# histone H2AXS139 kinase activity

Organism: Xenopus laevis
Source: Gene Ontology annotations
Aspect: molecular function
Evidence codes: ISS sequence or structural similarity

Catalysis of the reaction: histone H2AX-serine (position 139) + ATP = histone H2AX-phosphoserine (position 139) + ADP. This reaction is the addition of a phosphate group to the serine residue at position 139 of histone variant H2AX.

Genes annotated directly (2):
- atr.L (ATR serine/threonine kinase L homeolog): enables, ISS
- prkdc.L (protein kinase, DNA-activated, catalytic subunit L homeolog): enables, ISS

Identifier: GO:0035979
Parent terms: is a protein serine/threonine kinase activity; is a histone H2AX kinase activity
